Organism: Homo sapiens
Source: Enrichr library Enrichr Users Contributed Lists 2020
Set type: gene lists contributed by users
Resource: https://maayanlab.cloud/Enrichr

Genes (43):
- ACLY (ATP citrate lyase)
- ADAM9 (ADAM metallopeptidase domain 9)
- AMDHD2 (amidohydrolase domain containing 2)
- APP (amyloid beta precursor protein)
- CD82 (CD82 molecule)
- CUL4B (cullin 4B)
- DCBLD2 (discoidin, CUB and LCCL domain containing 2)
- DHRS9 (dehydrogenase/reductase 9)
- EDIL3 (EGF like and discoidin domains 3)
- FDPS (farnesyl diphosphate synthase)
- G6PD (glucose-6-phosphate dehydrogenase)
- GALT (galactose-1-phosphate uridylyltransferase)
- GIT1 (GIT ArfGAP 1)
- HKDC1 (hexokinase domain containing 1)
- IGF2R (insulin like growth factor 2 receptor)
- ITGA11 (integrin subunit alpha 11)
- ITGA3 (integrin subunit alpha 3)
- L3HYPDH (trans-L-3-hydroxyproline dehydratase)
- LASP1 (LIM and SH3 protein 1)
- LNPEP (leucyl and cystinyl aminopeptidase)
- LPCAT2 (lysophosphatidylcholine acyltransferase 2)
- M6PR (mannose-6-phosphate receptor, cation dependent)
- MAP1A (microtubule associated protein 1A)
- MAP1B (microtubule associated protein 1B)
- MAP1LC3A (microtubule associated protein 1 light chain 3 alpha)
- MAP1LC3B (microtubule associated protein 1 light chain 3 beta)
- MAP1LC3B2 (microtubule associated protein 1 light chain 3 beta 2)
- MCOLN1 (mucolipin TRP cation channel 1)
- MROH1 (maestro heat like repeat family member 1)
- MYH14 (myosin heavy chain 14)
- P2RX4 (purinergic receptor P2X 4)
- PNP (purine nucleoside phosphorylase)
- RAB32 (RAB32, member RAS oncogene family)
- SDCBP (syndecan binding protein)
- SH3BGRL3 (SH3 domain binding glutamate rich protein like 3)
- SLC35B2 (solute carrier family 35 member B2)
- SPAG9 (sperm associated antigen 9)
- STX3 (syntaxin 3)
- TSPO (translocator protein)
- TXNRD1 (thioredoxin reductase 1)
- UAP1L1 (UDP-N-acetylglucosamine pyrophosphorylase 1 like 1)
- VAT1 (vesicle amine transport 1)
- WBP2 (WW domain binding protein 2)

Set: +ly regulated SILAC Cradiomyoctes
